# ML193 Analog

Organism: Homo sapiens
Source: Probes & Drugs

Targets (9):
- ALDH1A1 (aldehyde dehydrogenase 1 family member A1): biochemical pActivity 4.65
- CNR1 (cannabinoid receptor 1): biochemical pActivity 5.32
- GPR55 (G protein-coupled receptor 55): biochemical pActivity 5.24
- HTT (huntingtin): biochemical pActivity 4.95
- KMT2A (lysine methyltransferase 2A): biochemical pActivity 5.1
- MAPT (microtubule associated protein tau): biochemical pActivity 4.8
- MEN1 (menin 1): biochemical pActivity 5.1
- PTPN11 (protein tyrosine phosphatase non-receptor type 11): biochemical pActivity 4.95
- RECQL (RecQ like helicase): biochemical pActivity 4.45
